Organism: Homo sapiens
Source: ChEA3 tissue library, lung
Content: genes co-expressed with the factor in samples of this tissue

Co-expressed genes (300):
MARVELD3 ZNF570 PGBD4 ERCC4 TRIM72 TRIM41 KIAA1210 ZNF268 TNFRSF13C ZNF333 ZNF100 CNR2 BCDIN3D RP11-93O17.2 PCDHB1 ZNF546 SYT14 KCNJ3 UBTFL9 RP11-113I24.1 ZNF527 FGF8 RP5-994D16.11 GPR85 DCUN1D3
CNKSR2 LLNLF-187D8.1 GPALPP1 PAK3 FEM1A LRRC37A EFR3B MYOG HMGN1P14 SULT1A1 TIMM50 PDE11A FAM110B RPGRIP1 MTHFD2P1 RP11-43P5.1 ARID3A PDGFA GPATCH2 TOX4 TIAL1 FAM234B HSP90AB7P GRIN2A SLITRK5
USP49 WNT3 GPLD1 ZNF578 CHST5 KLLN PPARA PDZD7 RNASEH2B PRLHR AC073055.2 ZNHIT1 RP11-354K4.1 ZNF26 SDC3 PAX5 RP11-566K19.12 SCUBE1 SLC60A2P1 AC005752.10 ZNF652 ACVR2A FBXL17 ANKS1B DNASE1
ACVR2B OSBPL6 GRM3 NTNG1 TRPM4 MOGAT3 NR6A1 RAD51C DPP6 SLC13A1 RP11-451G4.2 NOX4 ENPP1 CACNG2 SLC30A7 FGF18 EFCAB11 FADS3 ZSWIM1 PTGIR SPATA17 U2AF1L4 COL19A1 GPR35 SRCIN1
ZNF347 SLC2A4 PCNX2 SUZ12P1 CRPPA PIGX ZNF483 SEPTIN14 ATP1B2 TTC39C AL513523.1 AL513523.2 RBM22P2 RP11-473P24.2 RP11-334E6.2 AP1M1 ZNF280B GABBR2 C10orf67 ZNF431 MIA2 BTBD9 PPM1N DR1 FBXO48
CTSLP2 AHDC1 AC000367.1 KLHL30 HTR7P1 CYCSP35 NMD3 CPEB1 RAD52 CYP1A2 ZDHHC15 SLC4A1 NLGN3 TCEANC2 NEUROD1 OR5H1 PIAS2 CELF4 CADPS GRAMD4P3 ZNF611 XKR4 RSRC1 FAM184B ZNF8
NLRP8 ADH6 MARVELD2 ACBD7 RBM23 ICA1L GINS4 SRGAP1 SHOX PRCP PCDH9 KANK1 SENP2 AACS PLEKHA3 SLC35A3 LDB3 FMR1 SLC25A45 DAW1 CTD-2369P2.10 NT5DC3 ZNF320 RP11-111M22.2 CCNC
AC110926.4 RPLP0P2 ZNF506 TRIM45 PRSS27 CREG2 HCAR1 SLC25A16 SLC3A1 CEP41 RAD54L2 AMER3 AC073072.6 COMMD4 RALYL ATP7A NEK8 AC091493.1 PRKN HAUS5 PARD6B STXBP4 C3orf70 GCNT4 SPMIP5
OR4A4P CATSPERG RP11-382D8.5 PABIR3 ASB11 BCL2L14 KHDC1 NPFFR1 HNRNPA1P40 ADNP ZNF891 ZNF426 MDGA2 ZNF674 NANOG INTS6 SERAC1 MYO9A TRABD2A USF1 ABC7-42418200C9.1 KXD1 PLCE1 ZNF66 PPIL6
RHD C1DP3 CCR4 TTC7B ZBTB8B ZNF793 SPATA31D5P EMX2 ZNF778 RP1-34L19.1 IAPP FRMPD1 RPL32P3 TIPE1 GCM1 ZNF419 CDC20B NKAP RNFT2 BAG4 ZNF99 AC083899.1 NHLRC2 KCNMB1 CACNA1A
SPRYD4 RP11-321E2.2 RDH13 RBM20 ANKS4B PDYN ZBTB8A USP17L7 RP4-569D19.5 KCNJ11 RP11-483G21.3 CAMK2B PKD1L2 KDM2B TRIM59 RSKR ATP6V0A2 MON1B SLC26A4 RP11-484L7.1 GRIN2B RBMXL3 LGI1 ZNF283 TRAF3IP2
HNRNPA1P54 RP11-503N18.5 ZNF660 SLC17A8 KLF2P4 LRRC57 AC092933.4 GNL2 PCDHGB6 DPF3 AGGF1P7 PLD5 ACSF3 INKA2 DISP2 MYH7B GDPGP1 AIPL1 SLC29A4 DRD5P2 TWIST1 LCTL ZNF200 SPATA31A7 TCF23

Transcription factor: ZNF70 (zinc finger protein 70)
